# Motor Cortex-cluster-FEZF2+ PKD2L1+ Layer 5 Glutamatergic Neuron

Organism: Homo sapiens
Source: Enrichr library Azimuth 2023
Set type: marker genes of a cell type
Resource: https://azimuth.hubmapconsortium.org/

Genes (9):
PKD2L1, ROBO3, RALYL, GPC5, NPSR1, FEZF2, NPSR1-AS1, PDE1A, TRPM3
